# abnormal regulatory T cell physiology

Organism: Mus musculus (genes given as human orthologs)
Source: Harmonizome dataset MGI Mouse Phenotype Associations 2023
Set type: phenotype
Association: gene-phenotype associations from phenotyping studies of knockout mice
Measurement: association by various assays depending on phenotype

any functional anomaly of the specialized subpopulation of T cells that act to suppress activation of the immune system and thus maintain immune system homeostasis and prevent pathological self-reactivity; these may include T cells that express the CD8 transmembrane glycoprotein (CD8-positive T cells), those that express CD4 and CD25 (CD4-positive, CD25-positive regulatory T cells or Tregs) and other T cell types that have suppressor function (Mammalian Phenotype Ontology, MP_0004946)

Genes (25):
ADCYAP1 ADGRE1 AIRE CCL1 CD247 CD274 CD28 CD3E CTLA4 DTX1 FGL2 FOXP3 GPR15 GPR174 IDO2 IL10 IL2 IL2RA IL9R MIR125A MIR146A RNF128 RXRA SELL ZAP70
